Compound: RACEPINEPHRINE
Species: Homo sapiens
Database: DGIdb

Targets (7):
- ADRA2B (adrenoceptor alpha 2B): agonist; GuideToPharmacology
- ADRA2C (adrenoceptor alpha 2C): agonist; GuideToPharmacology
- ADRB1 (adrenoceptor beta 1): agonist; GuideToPharmacology
- ADRB3 (adrenoceptor beta 3): agonist; GuideToPharmacology
- DRD1 (dopamine receptor D1): DTC
- MAPT (microtubule associated protein tau): DTC
- POLK (DNA polymerase kappa): DTC
